Organism: Drosophila melanogaster
Source: FlyBase phenotype annotations (phenotypic class, or the anatomical structure affected)

Genes whose perturbation gives this phenotype (4):
- ex (expanded): ex<e1> PMID:8269855
- kis (kismet): kis<1> (somatic clone) PMID:10021337; kis<S> (somatic clone) PMID:10021337
- bab1 (bric a brac 1): bab1<PR24> PMID:7910551; bab1<PR10> PMID:7910551
- dac (dachshund): dac<3> PMID:7821215; dac<1> PMID:7821215

Phenotype: metathoracic tarsal segment 3
Third tarsal segment of the metathoracic leg. Proximally it articulates with the tarsal segment 2, and distally with the fourth tarsal segment.
Identifier: FBbt:00004716
Synonyms: T3 tarsal segment 3
Parent terms: is a tarsal segment 3; is a metathoracic tarsal segment
